protein deacetylase activity (GO:0033558)
Saccharomyces cerevisiae, YeastEnrichr library GO Molecular Function 2018

Set type: genes annotated to a Gene Ontology molecular function

Genes (11):
DEP1, HDA1, HDA2, HDA3, HOS1, HOS3, RPD3, RXT2, SAP30, SDS3, SIN3
